GO term: pyruvate kinase activity
Species: Danio rerio
Database: Gene Ontology annotations
Description: Catalysis of the reaction: ADP + H+ + phosphoenolpyruvate = ATP + pyruvate.
Identifier: GO:0004743
Parent terms: is a phosphotransferase activity, alcohol group as acceptor
Aspect: molecular function
Evidence codes: IBA biological aspect of ancestor; IEA electronic annotation

Genes annotated directly (2):
- pkma (pyruvate kinase M1/2a): enables, IEA
- pkmb (pyruvate kinase M1/2b): enables, IEA; IBA
